intermediate stratum of DG
Mus musculus, Enrichr library Allen Brain Atlas

Set type: genes expressed above or below the brain average in a brain structure
Resource: http://www.brain-map.org/

Up-regulated or higher (597):
Cdk12 Spire2 Prss46 Lrrtm4 Tmed9 Rasgrp4 LOC728637 Bmper Pdyn Pitpnm2 Inpp1 Elk1 Il36g Prdm5 Dhx33 Dlx6 C19ORF38 Ccbe1 Unc13d Evx2 Tnr Aldh5a1 Scin Lpl Nup188
Gad2 Pglyrp1 Sdcbp Tle1 Nr4a3 Chst2 Egln1 Araf Pigm Rfx3 Lamb3 Colgalt1 Pard3 Sowahd Lmo1 Nanos1 Gbx1 Pbx3 Bcr Wnt3a Wipi2 Nadk Slc32a1 Slc44a5 Crispld1
Crlf1 Cbx5 Vps13b Plec Prr12 Elmo1 Ca12 Kctd4 Ccdc154 Ippk F2rl1 Ncaph Cttn Ebf4 Eapp Add3 Megf11 Bok Nmt1 Cdk4 Galr1 Gpx1 Tmem150c Aldh3a2 Olig1
Syce1 Stim2 Itgal Slc17a8 Cbfb Tada1 Gse1 Pkd1 Mmp12 Mme Fabp4 Mrps26 C6ORF165 Myef2 Dsp Cpt1c Ncor2 Krt27 Vps13c Prkag2 Kazn Iffo2 Pnmt Sox10 Flad1 Hnrnpab
Polr1f Smagp S100g Rasd2 Nsa2 Siral2 Galnt17 Wdr64 Prox1 C4ORF26 Arhgap24 Scn5a Wnt7b Sgk2 Gprin3 Vegfc C1ORF27 Crabp1 Cdc26 Naglu Tbc1d16 Ifi204 Aqp5 Itch Apol6
Slc10a4 Actl6b Ube2g2 Eif2a Nat8 Zkscan1 Zp2 Tmem120a Csrp1 Surf6 Morc3 Mrgprx2 Mapk3 Gpr83 Kptn Tac2 Higd1c St7 Foxk1 Tdo2 Rps15a Bbs10 Ezr Poli Syde2
Ddx55 Isl1 Lyst Meis2 Gtf3a Lrp1b Gpc5 Uhrf2 Mn1 Dennd2b Sdk1 Ccdc85a Rlf Pygo1 Map3k2 Tmcc1 Slc3a1 Col11a2 Or52b4 Ngfr Krt15 Nphp1 Flrt3 Amtn Orai2
Elfn1 C19ORF52 Ctdnep1 Fau KIAA2022 Tmem108 Pheta2 Metap1d Rgs2 Slc39a6 Trim26 Hydin Cd5 Trim59 Opalin Tpst1 Kcna4 Cpsf7 Mbd5 Ube2h Spsb2 Setd2 Or6a2 Rnf114 Sybu
Tab3 Inf2 Rreb1 Cdo1 Nrp1 Tead1 Lhfpl2 Cdh4 Iqgap2 Mmd2 Rnf182 Iyd Tnip3 Mrps16 Tsc2 Gnaq Sorbs1 Wfs1 Tacr1 Nhsl1 Golga2 Tmeff2 Dyrk1b Drc11 Rbm15
Mfap3 Auts2 Gpr88 Pip5k1b Pdlim5 Zfp641 Cstf3 Slc16a8 Sh3gl1 Mybph Emx2 Dcaf17 Ecel1 Abca9 Gabrd Bop1 Btbd9 Cog4 Ufsp1 Cpa3 Slc40a1 Lman2l Prrt4 Mpdz Glis3
Rras2 Cnih2 Rack1 Cxcr4 Clca2 Tacr3 Lrat Tmprss11d Golga7 Cul9 Mageb5 Tmem65 Aff4 Evi2a Drd1 Arsb Pdcd4 Rem2 Cuzd1 Zc3h10 Edn1 Drd2 Nprl3 Il17a Sema3c
Islr2 Dcc Actr3 C6ORF201 Sfswap Ric8b Sowaha Ccnj Med12l Tnrc6c Or5ar1 Ncor1 Pcdh20 Asphd2 Hhipl1 Ntrk1 Cdh9 Plekhg1 Srsf6 C21ORF91 Mrtfa Trpm1 Shisa6 Sri Il1r1
Pip5k1a Tnni1 Tkfc Papolb Yipf1 Tardbp Kcnj2 Nr3c2 Dhrs13 Ankrd46 Chst3 OR7C1 Galnt6 Il27ra Ccl20 Alk Cpox Slc44a1 Atp6v0a1 Zfp90 Zhx2 Cyth2 Cldnd2 Rplp0 Anxa11
Otud7b Gpr17 Recql5 Psma1 Rere Psmc3 Ahcyl2 Lef1 Setd5 Ak4 Kcng3 Klhl5 Zswim1 Atp8b3 Crisp2 ZNF444 Mtmr12 Slc5a7 Or10v1 Ppp6r3 Plekhb1 Htr7 Riok2 Ap3b1 Gabrg1
Rhob Mthfd2l Hspb8 Npy2r Kprp Baz1b Cd200r1 Frmd8 Cpsf6 Tcerg1 Gad1 Camkk1 Rpusd3 Alppl2 Smoc2 Cyth1 Dyrk1a Magi3 Boll Btbd3 KIAA0247 Sgms2 Birc7 Rasl11a Tmem164
Med13 Otop3 Adora2a Usp47 Rerg Fyn Rpl22 Slc4a7 Rhoh Slc6a15 Lonrf3 Pabpc1 Ergic2 Clstn2 Slc23a1 Srek1 Gpr6 Map3k4 Sap30bp Ccdc116 Sntg1 Mpv17 Hnrnpm Pigb Rgs9
Mpzl1 Rasl10a Arid1b Coch Sdhc Htr4 Acer3 Ak5 Dock10 ZNF189 Insyn2a Fstl5 Slc35h1 Thbs3 Vps26c Trps1 Gnal Zbtb20 Ehd3 Sugp2 Ucn3 Kctd3 Dgat2 Slc25a13 Eif4e3
Clic4 Atg4a Nr1i3 Plekha2 Arhgap39 Syt17 Nop58 Esrrg Bcl11b Arhgef25 Gpc4 Adcy5 Tmem217 Lats2 Kcnq5 Sgip1 Ccdc27 Il1rap Kctd6 Tnfrsf25 Qrich1 Hdac1 Lct Dhx30 Dscaml1
Ikzf2 Fbxo41 Cdc42ep2 Aifm1 Sipa1l3 Stk26 Adarb2 Alg8 Nectin3 Serpina9 Psme3 Slc10a1 Mta2 Gpr101 Tomm34 Mfsd2a Cblb Rchy1 Tecta Tgfb2 Ubxn4 Ezh1 Ppp1r10 Lingo2 Kcnj6
Hexb Sipa1l2 Cd109 Fubp1 Gmppa Sftpd Pim2 Scly Ucma Epha7 Gpr119 Mmp16 Rgl3 Nrg2 Spns2 Ppfia2 Pcgf6 Zeb2 Nfia Snrnp40 Otos Fat4 Ppwd1 Kbtbd7 Fam114a2
Mfng Ocm Gabrr2 Slc18a3 Lancl3 Lzic Yme1l1 Rps10 Srsf1 Mcoln2 Il5ra Tsga10ip Parp4 Sema5a Pcdhb3 St6galnac3 Cul2 Pde1c Tyk2 Tspan2 Abi1 Ipo13 Clock Mindy3 Xpr1
Vwa3b Ddah1 Npc2 Tdrd1 Cys1 Edem2 Tmem106b Klhl10 Spats2l Cep63 Samd5 Comt Cd44 Htr1b Rab31 Lhx6 Bhlhb9 Sytl5 Prnd Cpne5 Zfp706 Wdr5 Pde7b Isoc1 C11ORF94
Rgs20 Rps15 Rnf10 Rps7 Megf10 Srsf10 Carmil1 Zmym4 Ehd1 Brox Zfpm2 Pfn1 Pdia3 Rpl31 Pde10a Ntf3 Dars1 C4ORF47 Myl6b Pla2g5 Lss Ip6k2 Maz Igfals Amdhd1
Zfp609 Lrrn2 Lin7c Clvs2 Slc25a26 Ninl Lrrc55 C1ql2 Gng2 Pbx1 Ppib Nsun7 Pgm5 Ivd Kdm2a Tnfaip8l3 Stc2 Sh3bp5 C12ORF10 Cyp7b1 Tcp11x2

Down-regulated or lower (583):
Ethe1, Sv2c, Gjc3, Smarcd2, Dcp1b, Asb5, Cryab, Barhl1, Fanci, Rab20, Dennd3, Nova1, SERPINB1, Chfr, Cimip2b, LGALS9B, Mab21l1, Slc7a13, Dpm2, Ehd4, Mcf2, Tmem39a, Cacng5, Hsf4, Bysl,
Gabrq, Kcnj3, Eif3k, Aard, Pip5kl1, Plk5, Fa2h, Tmem94, Dhrs13, Ctnna3, C17ORF53, Utp4, Spef1, Slc35d1, Cpsf4l, Abat, Dydc2, Cebpg, Hoxc6, Fsip2, Adora3, Zbtb4, Cacna2d2, Mtfp1, Pak4,
Arl2, Gpx3, Lyrm1, Trmu, Tlx2, Rnf13, Nup210, Fastkd5, Ms4a7, Rnf222, Tmem74, Tbc1d8b, Itga2b, Ubr1, Drc10, P2ry14, Asb15, Ltbp3, Klhl14, Spmap2, Elmo1, S100a10, Arhgef10, Sox5, Plk3,
Slc22a2, Gimap4, Ppp1r3d, Oprl1, Ahctf1, Inpp5f, Hivep1, Cflar, Kcnh7, Uggt2, Slc16a5, Vamp3, Gatm, Tmem150c, Entpd3, Etfa, Cubn, Hrh1, Grb10, Galr1, Ache, Lztfl1, Atp1b3, Astn2, Dmbx1,
Suds3, Brca2, Gimap8, Slc38a7, Rnf152, Grin3a, Fam20c, Tfap2d, Fmnl3, Apln, Resp18, Mvk, Itih3, Kctd9, Adss1, Cngb3, Dis3, Klk6, Maob, Rassf2, Il1r2, Clybl, Cd180, Bmx, Rhbdf1,
Gtf2ird1, Ctf1, Zc3h12c, Cxcl3, Fam98b, Fpgt, Pik3ap1, Sfrp1, Mbd2, Adamts12, Unc13c, Bmal1, Tfpi, Dpp10, Pcgf3, Prokr2, Kat8, Txndc17, Slc5a1, Rtn4ip1, Hmgb4, Rcor2, Akr1d1, Plcxd2, Clec11a,
Kctd21, Ndrg1, Pkmyt1, Il17rc, Atg16l2, Tpbg, Cyp7a1, Cnga4, Ntm, Wfikkn1, Vat1l, Krt71, Zfp142, Susd2, Tesk1, Nr1d1, Ramp2, Fam81b, Utp3, Chtf18, Slc38a5, Akap12, Crkl, Hspa14, Sema3a,
Slc38a4, Polk, Cnot4, Nap1l5, Cish, Ssbp3, Cept1, Pigc, Uap1l1, Kdm6a, Coro6, Slc61a1, Cmtm5, Lhx5, Pcdhgb1, Dlx5, Abhd4, Sema6a, Syce1, Ankfn1, Kcnmb1, Aldh1a2, Osbpl9, Ssh1, Snap29,
Enpp2, Cys1, Pom121l2, Kat5, Impg1, Scamp4, Gpr153, Ociad1, Eml1, Intu, Lctl, Enpp6, Pcbd2, Dao, Got1l1, Apc2, Ampd3, Exoc5, Ceacam20, Dusp10, Hhatl, Iqcj, Cdyl2, Lgr5, Ccl17,
Col24a1, Entr1, B3gnt7, Mapk6, Grip2, Grm2, Mars2, Antkmt, Nrsn2, Clcn5, Lrrc49, Rbm38, Pcdh11x, Chaf1b, Glra1, Unc5b, Fth1, Mag, Pkd2l1, Esyt1, Atoh1, Dgke, Ets1, Phf5a, Hipk3,
Cdh7, Rasgrp2, Bend5, Pvalb, Amy2b, Sec11a, Fam53c, Arid5a, Srd5a3, Mier3, Grm3, Rhpn1, Slc67a1, Arid5b, Cspp1, Suox, Aifm3, Specc1l, Arhgap36, Tmem65, Trim66, Zdhhc16, Snn, Mlx, Cntn2,
Dmac2, Ros1, Hcn2, Ghdc, Serpinf2, Kcnh8, Bin3, Rcan2, Pik3c2b, Prmt7, Glrb, Coro2a, Upf2, Jund, Isoc1, Foxa1, Rgs17, Eya4, Fzd2, Edem1, Kazn, Dmxl1, Myb, Pacs2, Spp1,
Mmrn2, Zbtb24, Tppp3, Tshz2, Pax7, FAM205A, C15ORF27, Mmaa, Usp53, Glb1l, Fut4, Itga10, Chmp2b, Xrra1, Dnase1l1, Ccdc97, Efna5, Polr2a, Susd3, Psma5, Sesn3, Nsd3, Cdc26, Lmna, Odf4,
Aqp2, Vhl, Hoxd8, Crlf2, Cdc42ep3, Cdh18, Arhgef15, Jak3, Cimap1d, Isg15, Exosc4, Myh14, Gata3, Hao2, Myot, Mapk12, Myo10, Hyls1, Prr18, Kirrel2, Vwa5b2, Hcrtr1, Jup, Hexim2, Mobp,
Ankrd34b, Ncor1, Rps10, Etfb, Cd300lg, Septin4, Ift54, Sarm1, Hes1, Nlrc4, Prelp, Lrig1, Scn4b, Bbox1, Zfp521, Dll4, Cds1, Rel, Elovl1, Aspa, Slc18a2, Cldn11, Bbs1, Tbc1d4, Plg,
Brca1, Podxl2, Sh2d4b, Syt2, Plcb4, Tnn, Rbpj, Xcl1, Clint1, Dok4, Rassf4, UGT2B28, Tyw2, Mast4, Sorcs1, Bcl2, Dlk1, Map2k3, Sox13, Minar1, Stk38l, Ehmt1, Tmem163, Abt1, C4ORF33,
Dram1, Osbpl1a, Map3k8, Ccdc28b, Psmc2, Arhgef10l, Jkamp, Cdk18, Zfp711, Rem1, Dand5, Yipf2, Abca2, Sprr1a, Ddx55, Cog5, Abcc12, Npc1, Plaat1, Clec1a, Kctd8, Ebf3, Fibin, St8sia1, Hoxb6,
Tgfb1, Hjurp, Lman1l, Trmt11, Dennd2c, Klhl34, Ghr, Hlx, Utrn, Psme3, Igsf21, Zdhhc9, Rnf41, Plcd4, Slc12a3, Fhod3, Meis2, Mrgprg, Slc8a3, TNFRSF10A, Paip2b, Trpm2, Snrnp35, C17ORF74, Samd4,
Veph1, Kank4, Slc17a6, Tcea3, Blvra, Pak1ip1, Cd3g, Slc18a3, Pigz, Angptl3, Erc1, Adamts4, Nkg7, Pgc, Zfp608, Plekhh1, Nrn1, Tymp, Nufip1, Lrrc27, Esrrg, Glis3, Sowahb, Adamtsl2, Tmem63a,
Gria4, Tmed3, Prr5l, ZNF208, Ankrd55, Nynrin, Galnt12, Arhgap17, Epm2a, Rnd1, Rbp7, Ntrk3, Krt31, Rasa4, Vegfb, Slc38a1, Cdhr3, KIAA0930, Rab31, S100b, Grm8, Cdk5, Sh2d1b1, Ptcra, Gpr180,
Rabgap1, Slc39a14, Gltp, Ralb, Th, Alms1, Erg, Casp2, Myc, Tacr3, Mbp, Rnf20, Ret, Hnf4a, Vit, Sgo2a, Gabra3, Nubp2, Igfbp5, Pilra, Zfp407, Ltc4s, Fbxo3, Slc6a11, Hecw1,
Htr1b, Pcdhac1, Slc30a9, Adamts2, Ccdc38, Nme5, Slc6a9, Fgf23, Adamts16, Slc16a9, Grp, Hdac7, Sec24b, Deptor, Pbx3, Cd300ld, Col16a1, Prune2, Rhog, Adamts17, Tmem238, Rabif, Chrm2, Yars2, Barx2,
Dct, Mccc1, Hs6st2, Lhfpl3, Chchd10, Usp15, Bcl10, Hes7, Jam3, Kcnt1, Traf5, Gfral, Fcho2, Cxcr2, Sh3pxd2a, Zfp652, Rnf144a, Plp1, Ttc39a, Whrn, Gpr6, Gucy1a1, Tnks2, Cit, Gtf3c2,
Nol4, Grb7, Or6n1, Ephb3, Itgb4, Igsf9b, Gap43, Rida
